Gene set: positive regulation of bone resorption
Species: Homo sapiens
Database: Harmonizome dataset GO Biological Process Annotations 2025
Description: Any process that activates or increases the frequency, rate or extent of bone resorption. (Gene Ontology, GO_0045780)
Link: http://amigo.geneontology.org/amigo/term/GO:0045780
Set type: biological process
Association: gene-biological process associations from curated gene annotations
Measurement: association by literature curation

Genes (12):
DEF8, RUFY4, TMEM64, ADAM8, MC4R, DCSTAMP, PRKCA, PLEKHM1, CXXC1, SYK, TNFSF11, TNFRSF11A
